# cysteamine dioxygenase activity

Organism: Mus musculus
Source: Gene Ontology annotations
Aspect: molecular function
Evidence codes: IDA direct assay; IEA electronic annotation; ISO sequence orthology

Catalysis of the reaction: cysteamine + O2 = H+ + hypotaurine.

Genes annotated directly (1):
- Ado (2-aminoethanethiol dioxygenase): enables, IDA PMID:17581819; IDA PMID:32601061; IEA; ISO

Identifier: GO:0047800
Parent terms: is a oxidoreductase activity, acting on single donors with incorporation of molecular oxygen, incorporation of two atoms of oxygen
